Organism: Homo sapiens
Source: Rat Genome Database disease ontology annotations
Evidence codes: IAGP association of genotype and phenotype

Genes annotated directly (1):
- UQCRB (ubiquinol-cytochrome c reductase binding protein): IAGP from ClinVar; IAGP from OMIM; IAGP from ClinVar PMID:25741868; 1 more

Disease: mitochondrial complex III deficiency nuclear type 3
A mitochondrial complex III deficiency that has material basis in homozygous mutation in the UQCRB gene on chromosome 8q22.
Identifier: DOID:0080112
Synonyms: MC3DN3
Parent terms: is a mitochondrial complex III deficiency
